Gene list: Dysgenesis of corpus callosum
Species: Homo sapiens
Database: Enrichr library DisGeNET
Set type: genes associated with a disease
Resource: https://www.disgenet.org

Genes (9):
- PYCR1 (pyrroline-5-carboxylate reductase 1)
- NT5C2 (5'-nucleotidase, cytosolic II)
- MCOLN1 (mucolipin TRP cation channel 1)
- TBCK (TBC1 domain containing kinase)
- EARS2 (glutamyl-tRNA synthetase 2, mitochondrial)
- ALDH18A1 (aldehyde dehydrogenase 18 family member A1)
- ZNF462 (zinc finger protein 462)
- SIN3A (SIN3 transcription regulator family member A)
- GPSM2 (G protein signaling modulator 2)
